Organism: Caenorhabditis briggsae
Source: WormBase development annotations

Genes expressed at this stage (2):
- CBG11663: WBPaper00035320
- Cbr-ges-1 (Protein CBR-GES-1): WBPaper00004994

Life stage: L2 larva Ce
The second stage larva. At 25 Centigrade, it ranges 25.5-32.5 hours after fertilization, 11.5-18.5 hours after hatch.
Identifier: WBls:0000027
Parent terms: is a L2; part of larva Ce
